Organism: Drosophila melanogaster
Source: Alliance of Genome Resources curated wild-type expression

Genes expressed here (1):
- gce (germ cell-expressed bHLH-PAS): (adult stage, in situ reporter) PMID:28522854

Structure: fan-shaped body layer 3
Third-most ventral layer of the fan-shaped body.
Identifier: FBbt:00007490
Synonyms: fan shaped body layer 3
Parent terms: is a fan-shaped body layer; part of adult ventral fan-shaped body
